Gene set: SW962
Species: Homo sapiens
Database: Harmonizome dataset GDSC Cell Line Gene Expression Profiles
Description: disease: carcinoma (vulva primary) (Cell Line Ontology, CLO_0009205)
Set type: cell line
Association: gene-cell line associations by differential expression of gene across cell lines
Measurement: gene expression by microarray

High expression (264):
HOXD12, PTPRJ, DOHH, STAU1, COL5A3, PI3, ADAMTS13, CYP21A2, FSTL4, KRT36, MYL2, TPSD1, PFDN4, PF4V1, OR6A2, SCN11A, PCDHA10, PLCB3, COL7A1, IL22, COMMD9, SPRR1B, GPR52, LIM2, ELSPBP1,
GIT1, CRYBA1, IL3, SLC22A13, CEBPB, SLC4A5, SULF1, SRD5A2, IL11, QSOX1, ICAM5, PITPNM3, ANGPTL4, SOX14, MYH2, KRT9, FBXW10B, CPZ, KNL1, SLC6A7, GFOD2, BMP8A, EPC1, IFNA16, KRT14,
CCDC70, CHMP1A, MYBPC3, KIF5A, GJC2, DNAI2, OR7C1, LPO, KLC2, KDM5C, AURKA, DKFZP434A062, MAGEB4, C8G, PGLYRP1, ARSD, MIA2, VPS53, PTPN1, S100A7, LRFN3, ZNF614, LGALS13, MEAK7, ZFP64,
SOCS7, DPT, SLCO2A1, IFNG, AIM2, SLC8A1, GRIN2B, DUS2, KRT6B, LTB4R2, COL1A1, ACVRL1, BMP1, KLK2, COL1A2, PDE12, FUT9, MRPL49, DRAP1, STK11, NEU2, LPA, SIGLEC8, RPS6KA4, NOX3,
ZNF154, NGB, MAP3K10, CDH3, MGAT1, EFNA5, OR7E24, ADGRD2, VAPB, ZER1, TUB, LHX1, MAP3K20, CCL5, GPATCH4, S100A8, MAGEB3, PORCN, PDCL, TRPV4, OASL, PDE7B, VWF, ADCY8, VAPA,
AVP, SEC14L2, DBT, ASH1L, TSNAXIP1, H3C11, ERCC6, LY6G6E, ANGPT4, EPPIN, P2RY14, IL36R, ZNF79, IRF3, PDCD1, HEYL, HNRNPUL2, FOXN2, CLEC4M, TRMT112, S100A3, MAPK4, SLC22A8, COL5A1, NSD1,
CCNJL, DDX27, TNNT3, GABRQ, MAGEC3, BNC1, MS4A2, POLR2E, HSD17B3, COX6A2, TAS2R14, ATP4B, NRAP, VPS4A, ATP5F1E, ADGRG3, SAC3D1, GPR68, HCG4B, FCER1A, DNAJA4, SPRR1A, CSF2, MRAS, KIAA0513,
SLC4A10, SMOX, FKBP2, ADAM5, TRAPPC9, KCNA4, TBX6, ANP32CP, NPEPL1, ACBD4, RAD23A, AP3S1, DPM1, COL3A1, NFIX, NOX1, ATP9A, VNN3P, PCDH11X, MYCT1, ZBTB7A, OR7A10, CCT2, MS4A12, SCGB1A1,
SLC9A8, HCG9, SYCP1, RAB13, GNRHR, CCDC9, GALNS, S100A12, PADI4, LAMC2, CSH1, CRB1, ADH7, BANF1, ETV2, PCDHB6, ERC1, KLK13, HRAS, BICD2, PRRG3, HAB1, CSPP1, BPI, C8A,
GRM6, NPAS1, S100A2, PPEF2, KRT75, INHA, CDKL5, RAE1, UPK3A, CTSB, A4GALT, BRMS1, COL6A2, RASAL2, OTUB1, CNGB1, RIN1, NACA2, CXCL1, PNKP, PGGT1B, BMP8B, LOC441204, JAK3, GNAL,
RNF126P1, CSH2, INSRR, HTN1, KRT16, KDM4D, APOBEC3A, HCN2, IGSF1, FMO2, CALML3, GALR2, TTR, ZNF358

Low expression (147):
CLK1, NARS1, PCBP1, POLI, ERP29, APOOL, MARCHF5, MAFG, RSAD1, ATP6V0A2, SNIP1, CHEK1, UBE4A, ORC2, PDZRN4, SF3B1, EIF3M, FECH, CRYZL1, MAD2L1BP, UBA3, EIF4EBP2, RNF38, SMUG1, MGC12488,
PSMD6, BCLAF1, PCMTD2, RMDN3, TLK1, SMU1, USP34, GCC2, PAFAH1B1, SDHD, REPS1, METAP2, AHSA2P, AASDHPPT, TARS2, MRPS15, TTLL4, FNBP4, SCYL2, CYFIP2, OR7E156P, ACAD8, TIMM8A, SLC35B1, TBC1D15,
RINT1, HAND2-AS1, SEMA6A, TAF11, HINFP, CBX4, LUC7L, MDH1, ZBTB10, VPS13C, SELENOF, TDP2, SLC20A2, GEMIN6, NUP205, LSM14B, EIF3J, NFKBIE, SGCE, PAPSS1, VPS50, VPS4B, SNX15, IQCB1, TXNL1,
MAU2, SEC24B, RANBP17, HAUS6, USP8, MRPL34, TSN, IFNAR1, MFAP1, XPOT, CTNNB1, GET1, ENTPD1, MED17, PEG3, ERMP1, USP3, NOL6, KIAA0753, AAAS, PCBP2, CAPRIN1, CRELD1, DENND1A, ATF7IP,
PGD, FBXL14, REPIN1, ZW10, ARL6IP1, PNN, CTSK, MPDU1, CTDP1, PPP1R12A, ACADM, NUDT2, BRWD1, HP1BP3, SLBP, GOLGA8B, RBM12, KLHDC3, TOMM22, CTR9, SLC25A3, MARCHF1, DNAJA1, LSM8, MEGF9,
RCOR1, PRMT5, PARP3, MRPL42, DMXL1, CNDP2, CD34, PPP1CC, CASP8AP2, ZNF12, CHUK, SC5D, MSMO1, NMD3, GTF2E1, MDN1, ZNF440, CACNB2, ASTN2, TCF12, HIPK1, APBA2
